US10077269, Example 6
Homo sapiens, Probes & Drugs

Targets (4):
- PDE4D (phosphodiesterase 4D): biochemical pActivity 5.31
- PDE4A (phosphodiesterase 4A): biochemical pActivity 7.19
- PDE4B (phosphodiesterase 4B): biochemical pActivity 7.31
- PDE4C (phosphodiesterase 4C): biochemical pActivity 6.49
